Transcription factor: TLX2 (T cell leukemia homeobox 2)
Species: Homo sapiens
Database: ChEA3 tissue library, urinary
Content: genes co-expressed with the factor in samples of this tissue

Co-expressed genes (300):
LHX9, SIX6, KLK15, SLC38A8, KLK3, AC005077.14, CPLX1, TRGC1, LAMB4, PVALB, HEPACAM2, ASCL4, PSG5, MUC20, INSYN1, SRRM3, GPRC6A, SORCS2, MUC20P1, CFTR, OR13E1P, GALNT17, PIP, PSKH2, INPP5J,
CKMT1A, OXGR1, RHCG, CEND1, MARCHF11, ERP27, PGGHG, FOXI1, ODAD3, PSG9, HCN2, RP11-404P21.8, AVPR1A, PRKCD, DMRT2, TMEM38A, HAGHL, CLNK, CPT1B, SYT17, OR13J1, CTD-2021A8.3, OR51A4, OR1N1, RTL9,
UBE2QL1, ATP6V0D2, NKX6-1, KIT, POU2AF2, LL0XNC01-37G1.2, ARAP1, NXPH4, LRRTM1, LHFPL7, TFAP2C, FSCN2, PLA2G4F, SLC16A11, ATP1A3, RHBG, PACRG, RP11-380D15.2, CTNNA2, KLK4, MMP26, NAT16, SYNGR3, PYGM, POU2AF3,
CPXM2, SLC52A3, LTB4R2, KLK1, TMPRSS9, KLK2, RP3-474G15.1, CEL, PRICKLE3, STAC2, CLCN1, GAS2L1, CNNM4, AC002984.2, DQX1, ENTPD2, ANKRD29, ZNF385A, PLAGL2, OR51F5P, RBBP8NL, CRLF1, RAB26, PPP1R3D, KRTAP5-3,
RP11-748L13.2, MICALL1, FBXL16, MAG, C6orf132, EEF1A1P11, RP11-326L17.1, CCDC120, PPP1R13L, NRG3, TMEM8B, CDC42BPG, CRACR2B, NHLH1, FRAT1, CC2D1A, SLC26A7, PEDS1, MYH14, CTD-2651B20.2, ZNF707, INPP5E, MB, SREBF1, NRG4,
TINCR, NTF4, PKP3, MMEL1, SYT13, KAZALD1, SLC16A8, ANKRD9, LTB4R, KRT8P23, RNF223, ATP6AP2, PAK6, STRCP1, PPM1L, GPR87, SACK1H, PLEKHH3, TIGD5, SALL4P7, LRFN3, GGN, DNASE2, C22orf23, SYT7,
IL17REL, SLC35H1, LIN7A, SPINT1, BLOC1S3, IER5, GCNT1, THEM6, DLK2, FBXL8, KRT19, EIF1P2, TRIM29, REEP4, LGI3, TJP3, RP4-738P15.4, CAPN1, CTB-31C7.3, FGD3, FRMD8, WNT10A, TBX6, STIM1, CRCP,
CHRNB3, EBF2, KLF2P1, HR, OVOL2, SDCBP2, SACK1G, ARL6, TNNC2, STAP1, DNAJC5, SOX21, DUSP15, CORO2A, PRSS22, PLXNA1, PIGO, SIRT7, IFNL3P1, DNASE1, CTB-60B18.10, EN1, CYB561D1, ALDH16A1, NECTIN1,
HNRNPA1P33, RIPK4, RAI1, GNA15, CCDC78, ALOX15, ALPG, CICP7, ATP2B2, TFAP2E, ANXA8L1, RAP2B, CLIC3, GRIN2C, PHKA1, IGKV2OR2-10, MC3R, RDH13, PRL, POU3F1, CHKB-CPT1B, OR51S1, FLYWCH1, B3GALT4, AMH,
GJD3, MYRIP, ARRDC1, SH2D3A, GRIN2D, MMP28, MAFIP, SPIRE2, KIFC2, RHOV, PHLDA3, SLC35E1, ST8SIA5, OR51G2, CGB7, AVPI1, C19orf47, RP11-1072C15.1, IL17RE, MTATP6P24, LIN7B, TP53TG5, RARG, LETM1, WFDC2,
CEBPA, EPN3, FNDC5, SRPK3, PLA2G6, LHX5, LYPD3, TTLL10, P2RY2, GJB3, ANXA8, RP11-706C16.13, NUDT19, SPACA4, ZNF425, CKMT1B, ACP4, RP11-565P22.6, AOC2, KRT13, ABHD3, RP11-598D12.4, CD164L2, ODAM, PLPP2,
TMEM151A, HSD17B1P1, KLHL30, BNIPL, NXNL1, AP5B1, HMGB3P2, FGF22, KLHL26, SCIN, TEKT5, SLC17A7, CICP22, CATSPERH, CORO7, PEX16, OR1L8, CA2, NHSL3, ATP13A5, RHBDD3, SAMD4B, TMEM129, TRIM16, DSG2
